Set: lamotrigine
Species: Homo sapiens
Database: Harmonizome dataset CTD Gene-Chemical Interactions
Description: A member of the class of 1,2,4-triazines in which the triazene skeleton is substituted by amino groups at positions 3 and 5, and by a 2,3-dichlorophenyl group at position 6. (Chemical Entities of Biological Interest Ontology, CHEBI_6367)
Link: http://ctdbase.org/detail.go?type=chem&acc=C047781
Set type: chemical
Association: gene-chemical associations by manual literature curation
Measurement: association by literature curation

Genes (24):
- ABCB1 (ATP binding cassette subfamily B member 1)
- BCL2 (BCL2 apoptosis regulator)
- BDNF (brain derived neurotrophic factor)
- CYP17A1 (cytochrome P450 family 17 subfamily A member 1)
- CYP19A1 (cytochrome P450 family 19 subfamily A member 1)
- CYP1A1 (cytochrome P450 family 1 subfamily A member 1)
- CYP2A6 (cytochrome P450 family 2 subfamily A member 6)
- CYP2B6 (cytochrome P450 family 2 subfamily B member 6)
- CYP2D6 (cytochrome P450 family 2 subfamily D member 6 (gene/pseudogene))
- CYP2E1 (cytochrome P450 family 2 subfamily E member 1)
- CYP3A4 (cytochrome P450 family 3 subfamily A member 4)
- DBH (dopamine beta-hydroxylase)
- DRD2 (dopamine receptor D2)
- HLA-B (major histocompatibility complex, class I, B)
- HRH1 (histamine receptor H1)
- HSD3B2 (hydroxy-delta-5-steroid dehydrogenase, 3 beta- and steroid delta-isomerase 2)
- KCNH2 (potassium voltage-gated channel subfamily H member 2)
- KYAT1 (kynurenine aminotransferase 1)
- MC2R (melanocortin 2 receptor)
- NOS2 (nitric oxide synthase 2)
- NR3C1 (nuclear receptor subfamily 3 group C member 1)
- SCN2A (sodium voltage-gated channel alpha subunit 2)
- UGT1A3 (UDP glucuronosyltransferase family 1 member A3)
- UGT1A4 (UDP glucuronosyltransferase family 1 member A4)
